Fidaxomicin
Homo sapiens, DSigDB

Evidence: text mining of abstracts

Genes named with it (1):
- AZI2 (5-azacytidine induced 2): PMID 23207596, 23451705, 23538181, 21923589, 24807468, 23704121
